advanced sleep phase syndrome 4
Mus musculus, Alliance of Genome Resources disease annotations

An advanced sleep phase syndrome that has material basis in heterozygous mutation in the TIMELESS gene on chromosome 12q13.

Identifier: DOID:0061006
Synonyms: Advanced Sleep Phase Syndrome 4, Familial; FASPS4
Parent terms: is a advanced sleep phase syndrome
Evidence codes: IEA electronic annotation

Associated genes (1):
- Timeless (timeless circadian clock 1): implicated via orthology, IEA based on TIMELESS (Hsa)
